Organism: Arabidopsis thaliana
Source: Gene Ontology annotations
Aspect: biological process
Evidence codes: IEP expression pattern

Genes annotated directly (2):
- ELIP2 (Chlorophyll A-B binding family protein): involved in, IEP PMID:11706180
- ELIP1 (Chlorophyll A-B binding family protein): involved in, IEP PMID:11706180

Further genes annotated to more specific terms (9):
- PHYC (phytochrome C)
- PHYB (phytochrome B)
- FHY1
- PHYA (phytochrome A)
- PHYD (phytochrome D)
- CO (B-box type zinc finger protein with CCT domain-containing protein)
- PHYE (phytochrome E)
- FAR1
- LAF1 (myb domain protein 18)

GO term: cellular response to far red light
Any process that results in a change in state or activity of a cell (in terms of movement, secretion, enzyme production, gene expression, etc.) as a result of far red light stimulus. Far red light is electromagnetic radiation of wavelength 700-800nm. An example of this response is seen at the beginning of many plant species developmental stages. These include germination, and the point when cotyledon expansion is triggered. In certain species these processes take place in response to absorption of red light by the pigment molecule phytochrome, but the signal can be reversed by exposure to far red light. During the initial phase the phytochrome molecule is only present in the red light absorbing form, but on absorption of red light it changes to a far red light absorbing form, triggering progress through development. An immediate short period of exposure to far red light entirely returns the pigment to its initial state and prevents triggering of the developmental process. A thirty minute break between red and subsequent far red light exposure renders the red light effect irreversible, and development then occurs regardless of whether far red light exposure subsequently occurs.
Identifier: GO:0071490
Synonyms: cellular response to far red light stimulus
Parent terms: is a response to far red light; is a cellular response to red or far red light
Child terms with annotated genes: far-red light signaling pathway (9)
